Organism: Homo sapiens
Source: Enrichr library Rare Diseases AutoRIF Gene Lists
Set type: genes associated with a disease
Resource: https://amp.pharm.mssm.edu/geneshot/

Genes (98):
ADM ADRA2A ADRB2 AFP AMH ANG ANGPTL4 APOA1 APOA5 APOB APOC2 APOE ARC ATM BAD BCR BOLL C2 C3 C5 C6 C7 CAD CAPN10 CBS
CD19 CD22 CD4 CHIA CIDEA CNP COIL CORT CPT1A CRP CTNNB1 CYP1B1 DBH DMAP1 FAS FGB FH FLNB FOS FOXC2 FST GAN GIP GK GPIHBP1
GPT GYS1 HBA1 HGF HP HTT ICAM1 ITCH KY LEP LMF1 LPL MAL MARS1 MBP NAPB NF1 NGF NODAL NOTO NSF NTS PKD2 PNMT POLE
POMC POMP PPARG PPY PRKN PYY RAB5B RAN RET SAG SHH SNCA SRI SVEP1 TG TLE5 TNF TNFSF14 TTPA UCP1 VIM VTI1A WT1

Gene list: Wallenberg syndrome
